Organism: Homo sapiens
Source: Rat Genome Database disease ontology annotations
Evidence codes: EXP inferred from experiment; IAGP association of genotype and phenotype; IDA direct assay; ISO sequence orthology; ISS sequence or structural similarity

Genes annotated directly (2):
- LOC129992585: IAGP from ClinVar PMID:12566530
- SGCB (sarcoglycan beta): EXP from CTD; IAGP from ClinVar; IAGP from OMIM; 22 more | treatment, IDA PMID:28284983

Disease: autosomal recessive limb-girdle muscular dystrophy type 2E
An autosomal recessive limb-girdle muscular dystrophy that has material basis in homozygous or compound heterozygous mutation in the gene encoding beta-sarcoglycan (SGCB) on chromosome 4q12.
Identifier: DOID:0110279
Synonyms: autosomal recessive limb-girdle muscular dystrophy 4; beta-sarcoglycan limb-girdle muscular dystrophy; beta-sarcoglycanopathy; LGMD2E; LGMDR4; limb-girdle muscular dystrophy due to beta-sarcoglycan deficiency
Parent terms: is a autosomal recessive limb-girdle muscular dystrophy
